Organism: Bos taurus
Source: Gene Ontology annotations
Aspect: biological process
Evidence codes: IEA electronic annotation

Genes annotated directly: involved in, IEA (6):
AGER, EFNA1, EFNA3, EPHA4, LYN, ROCK2

Further genes annotated to more specific terms (6):
- SLC2A13 (solute carrier family 2 member 13)
- CASP3 (caspase 3)
- IFNG (interferon gamma)
- RECK (reversion inducing cysteine rich protein with kazal motifs)
- ABCG1 (ATP binding cassette subfamily G member 1)
- PICALM (phosphatidylinositol binding clathrin assembly protein)

GO term: positive regulation of amyloid precursor protein catabolic process
Any process that activates or increases the frequency, rate or extent of amyloid precursor protein catabolic process.
Identifier: GO:1902993
Synonyms: positive regulation of amyloid precursor protein breakdown; positive regulation of amyloid precursor protein catabolism; positive regulation of amyloid precursor protein degradation; positive regulation of APP catabolic process; positive regulation of APP catabolism; up regulation of amyloid precursor protein breakdown
Parent terms: is a positive regulation of protein metabolic process; is a regulation of amyloid precursor protein catabolic process
Regulates: positively regulates amyloid precursor protein catabolic process
Child terms with annotated genes: positive regulation of amyloid-beta formation (9)
